Regulator (lncRNA or gene): FAFASA-AS1
Species: Homo sapiens
Database: LncTarD

Positively regulated targets (2):
- FARSA (phenylalanyl-tRNA synthetase subunit alpha): Colorectal cancer, ceRNA(miR-28-5p), cell growth(+);cell stemness(+);cell migration(+);cell invasion(+);tumor growth(+);cell metastasis(+); PMID 33318478
- SOX9 (SRY-box transcription factor 9): Colorectal cancer, ceRNA(miR-18b-5p), cell growth(+);cell stemness(+);cell migration(+);cell invasion(+);tumor growth(+);cell metastasis(+); PMID 33318478
